GO term: protein import into peroxisome matrix
Species: Drosophila melanogaster
Database: Gene Ontology annotations
Description: The import of proteins into the peroxisomal matrix. A peroxisome targeting signal (PTS) binds to a soluble receptor protein in the cytosol, and the resulting complex then binds to a receptor protein in the peroxisome membrane and is imported. The cargo protein is then released into the peroxisome matrix.
Identifier: GO:0016558
Synonyms: peroxisome matrix protein import; protein transport to peroxisome matrix
Parent terms: is a peroxisomal membrane transport; is a protein transmembrane import into intracellular organelle; is a protein localization to peroxisome; is a establishment of protein localization to peroxisome
Child terms with annotated genes: protein import into peroxisome matrix, docking (3); protein import into peroxisome matrix, translocation (3); protein import into peroxisome matrix, receptor recycling (5)
Aspect: biological process
Evidence codes: IBA biological aspect of ancestor; IEA electronic annotation; IGI genetic interaction; IMP mutant phenotype; NAS non-traceable author statement

Genes annotated directly (8):
- Pex7 (Peroxin 7): involved in, IGI with UniProtKB:O00628 PMID:30389805; IEA; IBA
- Pex1 (Peroxin 1): involved in, IBA
- Pex2 (Peroxin 2): involved in, IMP PMID:19933170; NAS PMID:22758915; IEA
- Pex6 (Peroxin 6): involved in, IBA
- Pex5 (Peroxin 5): involved in, IMP PMID:30389805
- Pex10 (Peroxin 10): involved in, IMP PMID:19933170; NAS PMID:22758915; IEA; IBA
- Pex12 (Peroxin 12): involved in, NAS PMID:22758915; IEA
- Pex14 (Peroxin 14): involved in, IMP PMID:35274690

Complexes and other annotated entities (1):
- PEX2-PEX10-PEX12 ubiquitin ligase complex: involved in, NAS PMID:22758915

Further genes annotated to more specific terms (1):
Pex13
